Relations of Homo sapiens MEGF11 in MSigDB transcription factor motif sets, through Pathway Commons

MEGF11 has its expression controlled by IRF1.